Organism: Homo sapiens
Source: Rat Genome Database disease ontology annotations
Further genes annotated only to more specific terms: 7942
Evidence codes: IAGP association of genotype and phenotype; ISO sequence orthology

Genes annotated directly (145):
- ABL1 (ABL proto-oncogene 1, non-receptor tyrosine kinase): IAGP from ClinVar PMID:25741868
- TLK2 (tousled like kinase 2): IAGP from ClinVar PMID:25741868
- NALCN (sodium leak channel, non-selective): IAGP from ClinVar PMID:25741868
- GRIK2 (glutamate ionotropic receptor kainate type subunit 2): IAGP from ClinVar PMID:25741868
- TP53BP1 (tumor protein p53 binding protein 1): IAGP from ClinVar PMID:25741868
- KDM4B (lysine demethylase 4B): IAGP from ClinVar PMID:25741868
- ATP6V1A (ATPase H+ transporting V1 subunit A): IAGP from ClinVar PMID:25741868
- CAMTA1 (calmodulin binding transcription activator 1): IAGP from ClinVar PMID:25741868
- AUTS2: IAGP from ClinVar PMID:25741868
- ASXL2 (ASXL transcriptional regulator 2): IAGP from ClinVar PMID:25741868
- BICRA (BRD4 interacting chromatin remodeling complex associated protein): IAGP from ClinVar PMID:25741868
- SMS (spermine synthase): IAGP from ClinVar PMID:25741868
- IL1RAPL1 (interleukin 1 receptor accessory protein like 1): IAGP from ClinVar PMID:25741868
- PPP3CA (protein phosphatase 3 catalytic subunit alpha): IAGP from ClinVar PMID:25741868
- HECW2 (HECT, C2 and WW domain containing E3 ubiquitin protein ligase 2): IAGP from ClinVar PMID:25741868
- CHD7 (chromodomain helicase DNA binding protein 7): IAGP from ClinVar PMID:25741868
- SMARCB1 (SWI/SNF related BAF chromatin remodeling complex subunit B1): IAGP from ClinVar PMID:10521299; IAGP from ClinVar PMID:25741868
- NUP214 (nucleoporin 214): IAGP from ClinVar PMID:25741868
- LAMA5 (laminin subunit alpha 5): IAGP from ClinVar PMID:25741868
- ERGIC3 (ERGIC and golgi 3): IAGP from ClinVar
- GRIN2B (glutamate ionotropic receptor NMDA type subunit 2B): IAGP from ClinVar PMID:25741868
- GLI2 (GLI family zinc finger 2): IAGP from ClinVar PMID:25741868
- DPF2 (double PHD fingers 2): IAGP from ClinVar PMID:25741868
- ATAD5 (ATPase family AAA domain containing 5): susceptibility, ISO PMID:21901109
- PHF12 (PHD finger protein 12): IAGP from ClinVar PMID:25741868
- SOX6 (SRY-box transcription factor 6): IAGP from ClinVar PMID:25741868
- EEF1A2 (eukaryotic translation elongation factor 1 alpha 2): IAGP from ClinVar PMID:25741868
- RFX3 (regulatory factor X3): IAGP from ClinVar PMID:25741868
- ATRX (ATRX chromatin remodeler): IAGP from ClinVar PMID:25741868
- TRRAP (transformation/transcription domain associated protein): IAGP from ClinVar PMID:25741868
- PHF6 (PHD finger protein 6): IAGP from ClinVar PMID:25741868
- SPTBN1 (spectrin beta, non-erythrocytic 1): IAGP from ClinVar PMID:25741868
- KIRREL3 (kirre like nephrin family adhesion molecule 3): IAGP from ClinVar PMID:25741868
- TNRC6B (trinucleotide repeat containing adaptor 6B): IAGP from ClinVar PMID:25741868
- MMP15 (matrix metallopeptidase 15): IAGP from ClinVar PMID:25741868
- DNM1 (dynamin 1): IAGP from ClinVar PMID:25741868
- POLR2A (RNA polymerase II subunit A): IAGP from ClinVar PMID:25741868
- SPEN (spen family transcriptional repressor): IAGP from ClinVar PMID:25741868
- PTCHD1 (patched domain containing 1): IAGP from ClinVar PMID:25741868
- UPF1 (UPF1 RNA helicase and ATPase): IAGP from ClinVar PMID:25741868
- UBE4B (ubiquitination factor E4B): IAGP from ClinVar PMID:25741868
- WDR45 (WD repeat domain 45): IAGP from ClinVar PMID:25741868
- BRD4 (bromodomain containing 4): IAGP from ClinVar PMID:25741868
- MED12L (mediator complex subunit 12L): IAGP from ClinVar PMID:25741868
- SRCAP (Snf2 related CREBBP activator protein): IAGP from ClinVar PMID:25741868
- BRPF1 (bromodomain and PHD finger containing 1): IAGP from ClinVar PMID:25741868
- SSBP3 (single stranded DNA binding protein 3): IAGP from ClinVar PMID:25741868
- GNAI1 (G protein subunit alpha i1): IAGP from ClinVar PMID:25741868
- MYRF (myelin regulatory factor): IAGP from ClinVar PMID:25741868
- CUX1 (cut like homeobox 1): IAGP from ClinVar PMID:25741868
- NR4A2 (nuclear receptor subfamily 4 group A member 2): IAGP from ClinVar PMID:25741868
- PRR12 (proline rich 12): IAGP from ClinVar PMID:25741868
- ARID1B (AT-rich interaction domain 1B): IAGP from ClinVar PMID:25741868
- SLC6A8 (solute carrier family 6 member 8): IAGP from ClinVar PMID:25741868
- TCTN1 (tectonic family member 1): IAGP from ClinVar PMID:25741868
- ARID2 (AT-rich interaction domain 2): IAGP from ClinVar PMID:25741868
- TUBB2A (tubulin beta 2A class IIa): IAGP from ClinVar PMID:25741868
- SUZ12 (SUZ12 polycomb repressive complex 2 subunit): IAGP from ClinVar PMID:25741868
- MARK2 (microtubule affinity regulating kinase 2): IAGP from ClinVar PMID:25741868
- BMPR2 (bone morphogenetic protein receptor type 2): IAGP from ClinVar PMID:25741868
- MAPK8IP3 (mitogen-activated protein kinase 8 interacting protein 3): IAGP from ClinVar PMID:25741868
- GRIN2D (glutamate ionotropic receptor NMDA type subunit 2D): IAGP from ClinVar PMID:25741868
- SMARCA2 (SWI/SNF related BAF chromatin remodeling complex subunit ATPase 2): IAGP from ClinVar PMID:25741868
- NTRK2 (neurotrophic receptor tyrosine kinase 2): IAGP from ClinVar PMID:23512795; IAGP from ClinVar PMID:25741868
- KCNK9 (potassium two pore domain channel subfamily K member 9): IAGP from ClinVar PMID:25741868
- IQSEC1 (IQ motif and Sec7 domain ArfGEF 1): IAGP from ClinVar PMID:25741868
- NAA15 (N-alpha-acetyltransferase 15, NatA auxiliary subunit): IAGP from ClinVar PMID:25741868
- RAB39B (RAB39B, member RAS oncogene family): IAGP from ClinVar PMID:25741868
- HDAC5 (histone deacetylase 5): IAGP from ClinVar PMID:25741868
- SOS2 (SOS Ras/Rho guanine nucleotide exchange factor 2): IAGP from ClinVar PMID:25741868
- CHD2 (chromodomain helicase DNA binding protein 2): IAGP from ClinVar PMID:25741868
- MAGT1 (magnesium transporter 1): IAGP from ClinVar
- KCNH1 (potassium voltage-gated channel subfamily H member 1): IAGP from ClinVar PMID:25741868
- ASH1L (ASH1 like histone lysine methyltransferase): IAGP from ClinVar PMID:25741868
- KCNQ3 (potassium voltage-gated channel subfamily Q member 3): IAGP from ClinVar PMID:25741868
- KANSL1 (KAT8 regulatory NSL complex subunit 1): IAGP from ClinVar PMID:25741868
- CAMK2B (calcium/calmodulin dependent protein kinase II beta): IAGP from ClinVar PMID:25741868
- AP4E1 (adaptor related protein complex 4 subunit epsilon 1): IAGP from ClinVar PMID:25741868
- TRIP12 (thyroid hormone receptor interactor 12): IAGP from ClinVar PMID:25741868
- CLTC (clathrin heavy chain): IAGP from ClinVar PMID:25741868
- CACNA1E (calcium voltage-gated channel subunit alpha1 E): IAGP from ClinVar PMID:25741868
- SATB2 (SATB homeobox 2): IAGP from ClinVar PMID:25741868
- KDM5C (lysine demethylase 5C): IAGP from ClinVar PMID:25741868
- SETBP1 (SET binding protein 1): IAGP from ClinVar PMID:25741868
- CTNNB1 (catenin beta 1): IAGP from ClinVar PMID:23033978
- KIF1A (kinesin family member 1A): IAGP from ClinVar PMID:25741868
- KDM5B (lysine demethylase 5B): IAGP from ClinVar PMID:25741868
- SOX5 (SRY-box transcription factor 5): IAGP from ClinVar PMID:25741868
- NEFL (neurofilament light chain): IAGP from ClinVar PMID:12477167
- RERE (arginine-glutamic acid dipeptide repeats): IAGP from ClinVar PMID:25741868
- BCL11A (BCL11 transcription factor A): IAGP from ClinVar PMID:25741868
- DEAF1 (DEAF1 transcription factor): IAGP from ClinVar PMID:25741868
- CSNK2A1 (casein kinase 2 alpha 1): IAGP from ClinVar PMID:11574463
- RALGAPB (Ral GTPase activating protein non-catalytic subunit beta): IAGP from ClinVar PMID:25741868
- ZFHX3 (zinc finger homeobox 3): IAGP from ClinVar PMID:25741868
- CHD3 (chromodomain helicase DNA binding protein 3): IAGP from ClinVar PMID:25741868
- PAX6 (paired box 6): IAGP from ClinVar PMID:25741868
- RAI1 (retinoic acid induced 1): IAGP from ClinVar PMID:25741868
- USP9X (ubiquitin specific peptidase 9 X-linked): IAGP from ClinVar PMID:25741868
- ARFGEF1 (ARF guanine nucleotide exchange factor 1): IAGP from ClinVar PMID:25741868
- ZMIZ1 (zinc finger MIZ-type containing 1): IAGP from ClinVar PMID:25741868
- WDR26 (WD repeat domain 26): IAGP from ClinVar PMID:25741868
- TGFB3 (transforming growth factor beta 3): IAGP from ClinVar PMID:23824657
- SCN8A (sodium voltage-gated channel alpha subunit 8): IAGP from ClinVar PMID:28492532
- H1-4 (H1.4 linker histone, cluster member): IAGP from ClinVar PMID:25741868
- TCF20 (transcription factor 20): IAGP from ClinVar PMID:25741868
- CACNA1G (calcium voltage-gated channel subunit alpha1 G): IAGP from ClinVar PMID:25741868
- MAGEL2 (MAGE family member L2): IAGP from ClinVar PMID:25741868
- SETD2 (SET domain containing 2, histone lysine methyltransferase): IAGP from ClinVar PMID:25741868
- NBEA (neurobeachin): IAGP from ClinVar PMID:25741868
- SETD1A (SET domain containing 1A, histone lysine methyltransferase): IAGP from ClinVar PMID:25741868
- UBR4 (ubiquitin protein ligase E3 component n-recognin 4): IAGP from ClinVar PMID:25741868
- CTSF (cathepsin F): IAGP from ClinVar PMID:25741868
- SCN2A (sodium voltage-gated channel alpha subunit 2): IAGP from ClinVar PMID:25741868
- CHD8 (chromodomain helicase DNA binding protein 8): IAGP from ClinVar PMID:25741868
- EBP (EBP cholestenol delta-isomerase): IAGP from ClinVar PMID:25741868
- DEPDC5 (DEP domain containing 5, GATOR1 subcomplex subunit): IAGP from ClinVar PMID:25741868
- MYH10 (myosin heavy chain 10): IAGP from ClinVar PMID:25741868
- TCF12 (transcription factor 12): IAGP from ClinVar PMID:25741868
- CALU (calumenin): IAGP from ClinVar PMID:25741868
- FOXP1 (forkhead box P1): IAGP from ClinVar PMID:25741868
- LRP1 (LDL receptor related protein 1): IAGP from ClinVar PMID:25741868
- FIGN (fidgetin, microtubule severing factor): IAGP from ClinVar PMID:25741868
- KMT2A (lysine methyltransferase 2A): IAGP from ClinVar PMID:25741868
- SLC2A1 (solute carrier family 2 member 1): IAGP from ClinVar PMID:19630075
- NEDD4L (NEDD4 like E3 ubiquitin protein ligase): IAGP from ClinVar PMID:25741868
- SON (SON DNA and RNA binding protein): IAGP from ClinVar PMID:25741868
- TRIO (trio Rho guanine nucleotide exchange factor): IAGP from ClinVar PMID:25741868
- ANKRD11 (ankyrin repeat domain 11): IAGP from ClinVar PMID:21782149; IAGP from ClinVar PMID:25741868
- KIF11 (kinesin family member 11): IAGP from ClinVar PMID:25741868
- TCF4 (transcription factor 4): IAGP from ClinVar PMID:25741868
- PHIP (PHIP subunit of CUL4-Ring ligase complex): IAGP from ClinVar PMID:25741868
- RAC1 (Rac family small GTPase 1): IAGP from ClinVar PMID:25741868
- GGNBP2 (gametogenetin binding protein 2): IAGP from ClinVar PMID:25741868
- TET3 (tet methylcytosine dioxygenase 3): IAGP from ClinVar PMID:25741868
- KDM3B (lysine demethylase 3B): IAGP from ClinVar PMID:25741868
- ADNP (activity dependent neuroprotector homeobox): IAGP from ClinVar PMID:25741868
- COQ4 (coenzyme Q4): IAGP from ClinVar PMID:25741868
- MED13 (mediator complex subunit 13): IAGP from ClinVar PMID:25741868
- FBXO11 (F-box protein 11): IAGP from ClinVar PMID:25741868
- PRPF8 (pre-mRNA processing factor 8): IAGP from ClinVar PMID:25741868
- KDM6B (lysine demethylase 6B): IAGP from ClinVar PMID:25741868
- TUBB3 (tubulin beta 3 class III): IAGP from ClinVar PMID:25741868
- CASK (calcium/calmodulin dependent serine protein kinase): IAGP from ClinVar PMID:25741868
- MECP2 (methyl-CpG binding protein 2): IAGP from ClinVar PMID:25741868

Disease: Developmental Disease
Mental or physical disorders that usually manifest during the equivalent of human childhood or teenage years.
Identifier: DOID:9008582
Synonyms: developmental disorder; development diseases
Parent terms: is a disease
Child terms with annotated genes: Yoon-Bellen neurodevelopmental syndrome (1); bone development disease (1496); fetal akinesia deformation sequence syndrome (30); congenital heart disease (1056); congenital structural myopathy (73); Congenital, Hereditary, and Neonatal Diseases and Abnormalities (7457); RAUCH-STEINDL SYNDROME (1); Neurodevelopmental Disorders (3302); VISS syndrome (1); Language Development Disorders (138); RADIO-TARTAGLIA SYNDROME (1); Thrombocytopenia 8 (1)
